GO term: nuclear polyadenylation-dependent snRNA catabolic process
Species: Canis lupus familiaris
Database: Gene Ontology annotations
Description: The chemical reactions and pathways occurring in the nucleus and resulting in the breakdown of a small nuclear RNA (snRNA) molecule, initiated by the enzymatic addition of a sequence of adenylyl residues (polyadenylation) at the 3' end the target snRNA.
Identifier: GO:0071037
Parent terms: is a snRNA catabolic process; is a nuclear RNA surveillance
Aspect: biological process
Evidence codes: IBA biological aspect of ancestor; IEA electronic annotation

Genes annotated directly (2):
- EXOSC10 (exosome component 10): involved in, IBA; IEA
- ZCCHC7 (zinc finger CCHC-type containing 7): involved in, IBA; IEA
